Set: dmc1
Species: Homo sapiens
Database: Harmonizome dataset GeneRIF Biological Term Annotations
Description: DNA meiotic recombinase 1. This gene encodes a member of the superfamily of recombinases (also called DNA strand-exchange proteins). Recombinases are important for repairing double-strand DNA breaks during mitosis and meiosis. This protein, which is evolutionarily conserved, is reported to be essential for meiotic homologous recombination and may thus play an important role in generating diversity of genetic information. Alternative splicing results in multiple transcript variants. [provided by RefSeq, May 2013] (NCBI Entrez Gene Database, 11144)
Set type: biological term
Association: gene-biological term associations from literature-supported statements describing functions of genes
Measurement: association by literature curation

Genes (6):
- DMC1 (DNA meiotic recombinase 1)
- RAD51 (RAD51 recombinase)
- RAD51AP1 (RAD51 associated protein 1)
- RAD54B (RAD54 homolog B)
- SFPQ (splicing factor proline and glutamine rich)
- TP53 (tumor protein p53)
